RNA-directed RNA polymerase activity
Canis lupus familiaris, Gene Ontology annotations

Catalysis of the reaction: nucleoside triphosphate + RNA(n) = diphosphate + RNA(n+1); uses an RNA template, i.e. the catalysis of RNA-template-directed extension of the 3'-end of an RNA strand by one nucleotide at a time.

Identifier: GO:0003968
Synonyms: RdRP activity; RNA nucleotidyltransferase (RNA-directed) activity; RNA-dependent RNA polymerase activity; RNA-dependent RNA replicase activity; RNA-directed 5'-3' RNA polymerase activity
Parent terms: is a 5'-3' RNA polymerase activity
Aspect: molecular function
Evidence codes: IEA electronic annotation

Genes annotated directly (3):
- POLR2A (RNA polymerase II subunit A): enables, IEA
- TERT (telomerase reverse transcriptase): enables, IEA
- POLR2B (RNA polymerase II subunit B): enables, IEA
